GO term: renin secretion into blood stream
Species: Mus musculus
Database: Gene Ontology annotations
Description: The regulated release of renin into the blood stream by juxtoglomerular cells.
Identifier: GO:0002001
Synonyms: renin release into blood stream
Parent terms: is a protein secretion; is a signal release; part of renal response to blood flow involved in circulatory renin-angiotensin regulation of systemic arterial blood pressure
Aspect: biological process
Evidence codes: IMP mutant phenotype

Genes annotated directly (4):
- Agtr1a (angiotensin II receptor, type 1a): acts upstream of or within, IMP PMID:12167595
- Sucnr1 (succinate receptor 1): acts upstream of or within, IMP PMID:18535668
- Ednrb (endothelin receptor type B): involved in, IMP PMID:16868309
- Comt (catechol-O-methyltransferase): acts upstream of or within, IMP PMID:19139376
